Organism: Schizosaccharomyces pombe
Source: PomBase single-locus phenotype annotations

Genes whose perturbation gives this phenotype (1):
- emr1 (ermes regulator Emr1): emr1delta (deletion, microscopy) PMID:33483504

Phenotype: mitochondria absent from cell
A cell phenotype observed in the vegetative growth phase of the life cycle in which the cell does not contain any detectable mitochondria.
Identifier: FYPO:0007712
Synonyms: absent mitochondria; mitochondria absent from cell during vegetative growth; mitochondrion absent from cell
Parent terms: is a abnormal subcellular component during vegetative growth
